Organism: Mus musculus
Source: miEAA, miRWalk GO mature

microRNAs (6):
- mmu-miR-122-5p
- mmu-miR-125b-5p
- mmu-miR-146a-5p
- mmu-miR-298-5p
- mmu-miR-351-5p
- mmu-mir-483

microRNA set: GO0045080 positive regulation of chemokine biosynthetic process
